# basement membrane

Organism: Danio rerio
Source: Gene Ontology annotations
Aspect: cellular component
Evidence codes: IBA biological aspect of ancestor; IDA direct assay; IEA electronic annotation; ISS sequence or structural similarity

A collagen-containing extracellular matrix consisting of a thin layer of dense material found in various animal tissues interposed between the cells and the adjacent connective tissue. It consists of the basal lamina plus an associated layer of reticulin fibers.

Genes annotated directly (3):
- col14a1a (collagen, type XIV, alpha 1a): located in, IDA PMID:23325806
- loxl2b (lysyl oxidase like 2b): located in, ISS; IEA
- loxl2a (lysyl oxidase like 2a): located in, ISS; IEA

Genes annotated directly: located in, IEA (30):
- paplna (papilin a, proteoglycan-like sulfated glycoprotein)
- col4a1 (collagen, type IV, alpha 1)
- col7a1l (collagen type VII alpha 1-like)
- nid1a (nidogen 1a)
- col4a2 (collagen, type IV, alpha 2)
- lamb2 (laminin subunit beta 2)
- hmcn2 (hemicentin 2)
- lamb4 (laminin subunit beta 4)
- si:dkey-220k22.1 (si:dkey-220k22.1)
- nid2b (nidogen 2b (osteonidogen))
- lamb3 (laminin subunit beta 3)
- col4a4 (collagen, type IV, alpha 4)
- si:ch211-241e1.3 (si:ch211-241e1.3)
- lama5 (laminin subunit alpha 5)
- frem1a (Fras1 related extracellular matrix 1a)
- si:ch211-158d24.2 (si:ch211-158d24.2)
- col4a3 (collagen, type IV, alpha 3)
- vwa1 (von Willebrand factor A domain containing 1)
- col17a1a (collagen, type XVII, alpha 1a)
- lama3 (laminin subunit alpha 3)
- col4a5 (collagen type IV alpha 5 chain)
- lamb1b (laminin subunit beta 1b)
- hspg2 (heparan sulfate proteoglycan 2)
- col4a6 (collagen, type IV, alpha 6)
- col28a2a (collagen, type XXVIII, alpha 2a)
- lama2 (laminin subunit alpha 2)
- col28a2b (collagen, type XXVIII, alpha 2b)
- hmcn1 (hemicentin 1)
- col18a1a (collagen type XVIII alpha 1 chain a)
- lamb2l (laminin, beta 2-like)

Genes annotated directly: is active in, IBA | located in, IEA (4):
lamc1, lamc2, lamc3, nid2a

Genes annotated directly: is active in, IBA (10):
- ccdc80 (coiled-coil domain containing 80)
- ccdc80l1 (coiled-coil domain containing 80 like 1)
- ccdc80l2 (coiled-coil domain containing 80 like 2)
- col16a1 (collagen, type XVI, alpha 1)
- megf11 (multiple EGF-like-domains 11)
- ntn5 (netrin 5)
- pear1 (platelet endothelial aggregation receptor 1)
- si:ch211-196i2.1 (si:ch211-196i2.1)
- smoc1 (SPARC related modular calcium binding 1)
- zmp:0000000760 (zmp:0000000760)

Further genes annotated to more specific terms (2):
agrn, col10a1a

Identifier: GO:0005604
Parent terms: is a extracellular matrix
Child terms with annotated genes: solid phase of basement membrane (13); gel phase of basement membrane (2)
